Organism: Dictyostelium discoideum
Source: Gene Ontology annotations
Aspect: biological process
Evidence codes: IBA biological aspect of ancestor; IEA electronic annotation; ISS sequence or structural similarity

Genes annotated directly (5):
- sgmB (metallophosphoesterase domain-containing protein): acts upstream of or within, ISS | involved in, IEA
- sgmD (hypothetical protein): acts upstream of or within, ISS
- sgmA (hypothetical protein): acts upstream of or within, ISS | involved in, IEA
- sgmC (metallophosphoesterase domain-containing protein): acts upstream of or within, ISS
- crsA: acts upstream of or within, ISS | involved in, IEA; IBA

Genes annotated directly: involved in, IBA (4):
DDB_G0269908, desA, sptA, sptB

GO term: ceramide biosynthetic process
The chemical reactions and pathways resulting in the formation of ceramides, any N-acylated sphingoid.
Identifier: GO:0046513
Synonyms: ceramide anabolism; ceramide biosynthesis; ceramide formation; ceramide synthesis
Parent terms: is a ceramide metabolic process; is a sphingolipid biosynthetic process
